# Satellite cells

Organism: Mus musculus
Source: PanglaoDB
Organ: Skeletal muscle
Germ layer: Mesoderm

Canonical markers (37):
Barx2, Myf5, Heyl, Pax3, Asb5, Calcr, Cdh15, Cdcp1, Nfatc2, Cxcr4, Vamp2, Srxn1, Ncam1, Notch3, Peg3, Six1, Cav1, Tnfrsf12a, Mstn, Itga7, Runx1, Pax7, Gal, Hmox1, Scrib,
Zfp423, Cxcl1, Hoxc10, Bdkrb1, Vcam1, Met, Bmi1, Sox8, Myod1, Irf2, Trim32, Spry1

Other markers (7):
Cdh1, Dmd, Erbb2, Foxk1, Isl1, Mesp1, Tcf21
